# Conjunctivochalasis

Organism: Homo sapiens
Source: DisGeNET, all sources
Class: Disease or Syndrome

Score below 0.1, mostly text-mined (9):
- MMP1 (matrix metallopeptidase 1)
- MMP3 (matrix metallopeptidase 3)
- MMP9 (matrix metallopeptidase 9)
- TIMP1 (TIMP metallopeptidase inhibitor 1)
- IL1B (interleukin 1 beta)
- MMP2 (matrix metallopeptidase 2)
- TIMP3 (TIMP metallopeptidase inhibitor 3)
- TNF (tumor necrosis factor)
- FBLN5 (fibulin 5)

UMLS: C0878693
